Organism: Drosophila melanogaster
Source: Gene Ontology annotations
Aspect: biological process
Evidence codes: IEA electronic annotation

Genes annotated directly (1):
- exex (extra-extra): involved in, IEA

GO term: spinal cord motor neuron cell fate specification
The process in which a cell becomes capable of differentiating autonomously into a motor neuron in an environment that is neutral with respect to the developmental pathway.
Identifier: GO:0021520
Parent terms: is a neuron fate specification; part of spinal cord motor neuron differentiation
